Organism: Bos taurus
Source: Gene Ontology annotations
Aspect: biological process
Evidence codes: IEA electronic annotation

Genes annotated directly (1):
- UNC13C (unc-13 homolog C): involved in, IEA

GO term: negative regulation of synaptic plasticity
A process that decreases synaptic plasticity, the ability of synapses to change as circumstances require. They may alter function, such as increasing or decreasing their sensitivity, or they may increase or decrease in actual numbers.
Identifier: GO:0031914
Synonyms: down regulation of synaptic plasticity; down-regulation of synaptic plasticity; downregulation of synaptic plasticity
Parent terms: is a regulation of synaptic plasticity
